extrinsic component of postsynaptic membrane
Sus scrofa, Gene Ontology annotations

The component of the postsynaptic membrane consisting of gene products and protein complexes that are loosely bound to one of its surfaces, but not integrated into the hydrophobic region.

Identifier: GO:0098890
Parent terms: is a extrinsic component of synaptic membrane; part of postsynaptic membrane
Child terms with annotated genes: extrinsic component of postsynaptic specialization membrane (1)
Aspect: cellular component
Evidence codes: IEA electronic annotation

Genes annotated directly (3):
- C1QA (complement C1q A chain): is active in, IEA
- CRKL (CRK like proto-oncogene, adaptor protein): is active in, IEA
- C1QC (complement C1q C chain): is active in, IEA

Further genes annotated to more specific terms (1):
FGF22
